Organism: Homo sapiens
Source: miEAA, miRTarBase mature

microRNAs (20):
hsa-miR-10a-5p, hsa-miR-646, hsa-miR-93-5p, hsa-miR-744-5p, hsa-miR-296-3p, hsa-miR-3622b-5p, hsa-miR-4781-5p, hsa-miR-5090, hsa-miR-6862-5p, hsa-miR-1228-5p, hsa-miR-139-3p, hsa-miR-6775-5p, hsa-miR-4253, hsa-miR-935, hsa-miR-155-5p, hsa-miR-16-5p, hsa-miR-29c-5p, hsa-miR-215-5p, hsa-miR-192-5p, hsa-miR-326

microRNA set: NOB1
